NEUROG1 (neurogenin 1)
Homo sapiens, ChEA3 tissue library, circulatory

Content: genes co-expressed with the factor in samples of this tissue

Co-expressed genes (300):
SERPINA4, MYF6, KRTAP20-4, OR2T34, TPRX1P1, OR51G1, KRTAP6-3, OR2T29, TRAV25, OR2T5, TRBV25OR9-2, IFNA14, CYCTP, DNM1P49, HMHB1, IFNA10, KRTAP9-8, OR7D4, REG3G, RP1-281E18.1, RP11-168J5.2, RP11-408E5.4, RP11-51L5.7, RP11-805L22.1, SOCS2P1,
TRIM77BP, ZCCHC13, RP11-1H8.6, OR10G1P, RP11-513D4.3, KRTAP4-4, OR4A11P, OR8B8, CRYGB, IQCF5, OR5BS1, GLYCAM1, KRTAP19-3, AC011513.3, RP11-1166P10.8, SNX3P1Y, OR5A1, OR51A7, OR52E2, RP11-88L20.1, OR7G3, AC007908.1, OR3A5P, SETD6P1, RP11-3M1.3,
TRAV7, OR51S1, OR56A1, HNRNPMP2, SPPL2C, TAAR5, OR13H1, DEFB118, ZNRF4, PADI6, VN1R40P, GJB1, RP5-866L20.2, TEKTL1, OR51A4, TIMM9P3, UBE2D3P4, OR5D18, CXorf66, OR1M1, OR4K14, RP1-81D8.5, RP11-293B20.2, ADGRA1, KIF2B,
MSGN1, OR8K5, KCNK16, OR4S2, OR4X1, OR2T3, FAM181A, MRM3P1, OR2Y1, SLC6A18, FEZF1, OR4B1, KRTAP10-2, KRTAP10-8, AC104451.2, HTR1A, TM4SF5, RP1-200G19.1, ISX, MRGPRG, PRM2, OR4D6, ACTRT2, KRT76, CD164L2,
TCP11X1, CST9, CATSPER4, BPIFB2, KIR2DL1, NEUROG3, OR4S1, IGHV3OR16-15, HMGB1P46, SETP15, OR13A1, RP11-547L9.1, ANHX, ATOH1, KLK12, OR14A2, KRT85, RP11-216M21.9, TRAJ35, FRG2EP, OR10H5, NXF2, CLDN25, KRT33A, KRT71,
FAM236A, CCT8L2, MRGPRX1, RP11-271K11.6, IGHV1OR21-1, KIR2DL3, KRTAP16-1, OR52A1, RPS4XP10, OLIG3, INS, AC005838.2, GS1-124K5.7, AC108059.1, LMX1A, HOXD12, RETNLB, SLC6A19, CRYGC, S100A7P3, OR4K17, OR5J2, OR5V1, CBY2, RP1-13D10.5,
CYP2A7P1, OR8B4, RP11-583F24.4, CDX4, OR8G1, OR5AU1, TRIM42, OR10D3, ZNF648, DEFB126, GLYATL3, RP11-529P9.1, AC004899.3, OR6V1, FCN2, OR10G8, CPXCR1, AC024361.1, OR2G3, EIF4E1B, OR52E4, VN1R4, TCP10L2, TRAV1-1, OR4D10,
OR1G1, RP5-859I17.3, FAM47A, OR51D1, KIR3DL3, DEFB119, RP1-50A13.1, HNRNPA1P70, LRRC52, LGALS16, OR13C2, TGIF2LX, ZNF705CP, KRTAP10-4, RPL32P33, RFX6, PGLYRP3, RP11-345E19.2, LINC02572, OR10P1, ALOX15P2, WFDC10A, RNF17, SLC22A12, OR4D9,
CTD-2045M21.1, COL6A5, LRFN2, OR4L1, FGF4, MS4A18, TFAMP2, OR56A3, GRXCR1, PRDM13, OR4M1, RP11-257I8.1, TGM6, CRHR1, OR11G2, OR2AJ1, GPR31, MORC1, TUBA3GP, RP11-312A15.3, NLRP4, PHB1P20, RP11-1137G4.4, TMEM247, OR6B2,
PCDH8, LRIT1, RP1-232L24.2, ALPI, AC010525.5, UMOD, ADRA1B, RPL7P55, FKBP1AP2, MAS1L, RP11-379K17.5, TUBA3C, AVPR1B, PITPNM3, SPMIP7, TRAV29DV5, ZNF971P, H4C7, RP11-1033H12.3, PRSS56, CLRN2, GSTA3, MTND4P22, PRG3, CTD-2561J22.1,
OR2L5, PRAMEF12, NPVF, AC254560.1, RP11-45P15.2, PHB2P1, OR10H4, LOC401913, OR52K2, RP11-192N10.2, GET1P1, SLC22A24, GARIN5B, RP11-158M2.6, BPIFA1, HTR3D, SLC22A7, GOT1L1, GPR25, PANX3, OR6B1, PCARE, NUP210P1, NEU2, CHST4,
PSKH2, KRT18P21, SIGLEC29P, TMEM174, SNRPD2P2, CPLX2, KRTAP10-7, SCP2D1, TBATA, OR2A14, OR56B3P, RP11-351O2.2, RP11-552J9.6, OTOL1, AL022345.11, RPS6P8, CHRNB3, OR6K2, DRD3, SPATS1, NDUFA5P3, TGM7, ZBTB8OSP2, IFNA2, OR3A1
